signal transduction in response to DNA damage (GO:0042770)
Mus musculus, miEAA, GO Annotations indirect mature

microRNAs (66):
- mmu-miR-105
- mmu-miR-106b-5p
- mmu-miR-124-3p
- mmu-miR-133a-3p
- mmu-miR-141-3p
- mmu-miR-146a-5p
- mmu-miR-148a-3p
- mmu-miR-150-5p
- mmu-miR-15a-5p
- mmu-miR-17-5p
- mmu-miR-1843a-5p
- mmu-miR-1971
- mmu-miR-1981-5p
- mmu-miR-19b-3p
- mmu-miR-1b-5p
- mmu-miR-200b-3p
- mmu-miR-200c-3p
- mmu-miR-20a-5p
- mmu-miR-223-3p
- mmu-miR-24-3p
- mmu-miR-291a-3p
- mmu-miR-294-3p
- mmu-miR-295-3p
- mmu-miR-297b-3p
- mmu-miR-301b-3p
- mmu-miR-302a-3p
- mmu-miR-302b-3p
- mmu-miR-302d-3p
- mmu-miR-3087-3p
- mmu-miR-3100-3p
- mmu-miR-3110-5p
- mmu-miR-3113-5p
- mmu-miR-324-3p
- mmu-miR-329-3p
- mmu-miR-342-3p
- mmu-miR-3470b
- mmu-miR-362-3p
- mmu-miR-377-3p
- mmu-miR-3971
- mmu-miR-425-5p
- mmu-miR-466a-3p
- mmu-miR-466b-3p
- mmu-miR-466c-3p
- mmu-miR-466d-3p
- mmu-miR-466e-3p
- mmu-miR-466f-3p
- mmu-miR-466f-5p
- mmu-miR-466i-3p
- mmu-miR-466m-3p
- mmu-miR-466n-3p
- mmu-miR-466o-3p
- mmu-miR-466p-3p
- mmu-miR-466q
- mmu-miR-467f
- mmu-miR-467g
- mmu-miR-5125
- mmu-miR-5127
- mmu-miR-542-3p
- mmu-miR-669c-3p
- mmu-miR-669f-3p
- mmu-miR-669m-3p
- mmu-miR-672-3p
- mmu-miR-687
- mmu-miR-704
- mmu-miR-7b-5p
- mmu-miR-98-5p
